# xylulose metabolic process

Organism: Xenopus laevis
Source: Gene Ontology annotations
Aspect: biological process
Evidence codes: IEA electronic annotation

The chemical reactions and pathways involving xylulose, the ketopentose threo-2-pentulose.

Genes annotated directly (1):
- xylb.L (xylulokinase homolog (H. influenzae) L homeolog): acts upstream of or within, IEA

Identifier: GO:0005997
Synonyms: xylulose metabolism
Parent terms: is a pentose metabolic process
